ribitol beta-1,4-xylosyltransferase activity
Danio rerio, Gene Ontology annotations

Catalysis of the reaction: UDP-D-xylose + D-ribitol 5-phosphate-R = UDP + beta1,4-xylosyl-D-ribitol 5-phosphate-R.

Identifier: GO:0120053
Parent terms: is a UDP-xylosyltransferase activity
Aspect: molecular function
Evidence codes: IBA biological aspect of ancestor; IEA electronic annotation; ISS sequence or structural similarity

Genes annotated directly (1):
- rxylt1 (ribitol xylosyltransferase 1): enables, IEA; ISS; IBA
